IFNK (Homo sapiens): relations recorded in curated interaction databases

IFNK interacts with ERCC8 (BioGRID) [PMID 34581821]; FOXH1 (IntAct) [PMID 33179750]; PLAGL1 (IntAct) [PMID 33179750]; PLAGL2 (IntAct) [PMID 33179750].
IFNK is in a complex with IFNAR1 (IntAct) [PMID 12391192, 14681455, 23046138, 30936491]; IFNAR2 (IntAct) [PMID 12391192, 14681455, 23046138, 30936491]; JAK1 (IntAct) [PMID 12391192, 14681455, 23046138, 30936491]; TYK2 (IntAct) [PMID 12391192, 14681455, 23046138, 30936491].